Organism: Mus musculus
Source: miEAA, miRPathDB GO Biological process mature

microRNAs (3):
mmu-miR-1a-3p, mmu-miR-206-3p, mmu-miR-222-3p

microRNA set: microtubule organizing center organization
